Organism: Homo sapiens
Source: Enrichr library GeDiPNet 2023
Set type: genes associated with a disease
Resource: http://gedipnet.bicnirrh.res.in/

Genes (43):
NKX2-5, CTNNA3, GLA, RAF1, KCNE5, ABCC9, DYSF, KCND3, KCNJ8, ATP6V1E1, RANGRF, MYBPC3, PPP1CB, TRPM4, CACNB2, AKAP9, GPD1L, GPC3, SLMAP, GYG1, GNAI2, BRAF, SCN2B, JUP, PTPN11,
POMT2, GPC4, SCN3B, PKP2, PLEC, CACNA2D1, CALM2, PSMB8, SCN1B, SCN10A, KCNE3, ATP6V1A, SCN5A, HCN4, BANF1, CACNA1C, MYH7, TNNI3K

Set: Bundle Branch Block
